# UAGGCCG

Organism: Homo sapiens
Source: miEAA, miRBase Seed family mature

microRNAs (1):
- hsa-miR-1295a
